Organism: Mus musculus
Source: DIANA-TarBase v9

Targets supported by HITS-CLIP (7):
Nlrc5, Rttn, Baz1a, Hspa9, Acads, Smc1a, Fbxw7

microRNA: mmu-miR-6901-5p
